Set: Cushing's syndrome
Species: Homo sapiens
Database: Enrichr library Rare Diseases AutoRIF ARCHS4 Predictions
Set type: genes associated with a disease
Resource: https://amp.pharm.mssm.edu/geneshot/

Genes (200):
ICAM1, ADH1A, APOC3, CCL15-CCL14, HAO1, PLGLB2, KHK, ADH1C, ABCD1, ACSM2B, NAT2, SERPINF2, APOH, RP5-966M1.6, STAR, SERPINA1, HPX, DHCR24, TMEM37, CYP2C18, SDS, APOC4-APOC2, FGL1, MTARC2, TAT,
EPHX1, C4BPA, AGXT, FCN2, C1QA, MTND4P20, FOXO4, GLUD1, ITIH1, SLCO1B1, NINJ1, A1CF, FMO5, PTPRH, SERPINC1, C1QC, KNG1, CYP11A1, ANGPTL3, SLC25A47, DPYS, SLC39A14, F2, POR, CYP17A1,
C1orf115, KCNQ1, SULT2A1, C8B, RARRES2, HPD, AKR1C4, FDXR, H6PD, CYP2C8, C2, SHMT1, UGT1A3, ORM1, HSD3B2, CTSZ, ALDH2, EHHADH, GSTA1, SRC, SELENOP, ACSM2A, ADI1, SPSB1, RBM47,
CYP27A1, AGFG2, F11, NUCB1, C8A, APOE, GASK1B, ADH6, OTC, SLC47A1, PCK1, SLC2A2, F9, CREG1, RGN, SLC22A7, OSGIN1, C3P1, SERPINA5, PAH, ITIH4, ASGR2, GRAMD1B, ABCB4, SLC22A1,
RBP4, SCARB1, HPN, HNF4A, CYP8B1, CFHR2, APOA5, MYO7A, TMEM176A, CYP21A2, ACSM5, FGB, AADAC, MBL2, FGA, SLCO2B1, NR5A1, ACOX2, NAGLU, CFHR3, ALB, MAT1A, HPGD, ARHGEF10L, GYS2,
UGT2B7, TDO2, C7, AFM, ABCG8, AMDHD1, KCNK3, PEPD, FTCD, PROC, ENTPD5, APOC1, CREB3L3, TNS3, MLXIPL, TOM1, ALAS1, LYVE1, GNS, ORM2, CYP4F12, FDX1, CFB, GLYCTK, SEPHS2,
NR1H4, SLC23A2, SOAT1, G6PC1, ADH4, UGT1A4, LGMN, GJB1, PC, NR1H3, HSD17B6, CYP4A11, SLC28A1, FGG, PLG, SEC16B, SAA4, ALDH4A1, CES2, NR1I2, FLVCR2, CFHR5, C9, C3, UROC1,
HGD, CYP2C9, C4B, TMT1A, CYP11B1, PCK2, AOX1, RAB20, HPR, MMP19, CYP4F2, FCGRT, ACP2, STAB1, AVPR1A, VTN, CYP2E1, C2CD2, APOC2, TNXA, ALDH3A2, MST1, C6, CPB2, C4A
